# Peroxisomal lipid metabolism

Organism: Rattus norvegicus
Source: Reactome, Enrichment Map gene sets
Note: members projected from human orthologs

Genes (26):
- Aldh3a2 (aldehyde dehydrogenase 3 family, member A2)
- Crat (carnitine O-acetyltransferase)
- Acoxl (acyl-CoA oxidase-like)
- Abcd1 (ATP binding cassette subfamily D member 1)
- Acot4 (acyl-CoA thioesterase 4)
- Hacl1 (2-hydroxyacyl-CoA lyase 1)
- Ehhadh (enoyl-CoA hydratase and 3-hydroxyacyl CoA dehydrogenase)
- Crot (carnitine O-octanoyltransferase)
- Acbd4 (acyl-CoA binding domain containing 4)
- Amacr (alpha-methylacyl-CoA racemase)
- Eci2 (enoyl-CoA delta isomerase 2)
- Scp2 (sterol carrier protein 2)
- Pecr (peroxisomal trans-2-enoyl-CoA reductase)
- Acox2 (acyl-CoA oxidase 2)
- Decr2 (2,4-dienoyl-CoA reductase 2)
- Acot8 (acyl-CoA thioesterase 8)
- Acox3 (acyl-CoA oxidase 3, pristanoyl)
- Acaa1b (acetyl-Coenzyme A acyltransferase 1B)
- Acbd5 (acyl-CoA binding domain containing 5)
- Phyh (phytanoyl-CoA 2-hydroxylase)
- Slc27a2 (solute carrier family 27 member 2)
- Mlycd (malonyl-CoA decarboxylase)
- Hsd17b4 (hydroxysteroid (17-beta) dehydrogenase 4)
- Hao2 (hydroxyacid oxidase 2)
- Nudt19 (nudix hydrolase 19)
- Acox1 (acyl-CoA oxidase 1)

Identifier: R-RNO-390918.1
